Organism: Danio rerio
Source: ZFIN single-gene phenotypes, by affected structure or process
Aspect: biological process

Genes whose perturbation gives this phenotype (7):
- arl13b (ARF like GTPase 13B): (decreased rate) arl13b<hi459Tg/hi459Tg> ZDB-PUB-091120-47
- cetn4 (centrin 4): (decreased rate) WT + MO4-cetn4 ZDB-PUB-111207-3; (decreased rate) WT + MO3-cetn4 ZDB-PUB-111207-3
- rsph9 (radial spoke head component 9): (decreased process quality) rsph9<uw208/uw208> ZDB-PUB-161001-5
- dnaaf11 (dynein axonemal assembly factor 11): (decreased frequency) dnaaf11<hi3308Tg/hi3308Tg> ZDB-PUB-130726-12
- ruvbl2 (RuvB-like AAA ATPase 2): (arrested) ruvbl2<hi2394Tg/hi2394Tg> ZDB-PUB-130726-12
- cep41 (centrosomal protein 41): (disrupted) WT + MO1-cep41 ZDB-PUB-120117-22
- foxj1a (forkhead box J1a): (arrested) WT + MO5-foxj1a + MO6-foxj1a ZDB-PUB-101018-23

Further genes annotated to more specific terms (4):
lamb1a, mcamb, katnb1, sdc2

Phenotype: epithelial cilium movement involved in extracellular fluid movement
The directed, self-propelled movement of cilia of epithelial cells. Depending on the type of cell, there may be one or many cilia per cell. This movement is usually coordinated between many epithelial cells, and serves to move extracellular fluid.
Identifier: GO:0003351
Parent terms: is a cilium movement; is a extracellular transport; is a microtubule-based transport
Child terms with annotated genes: epithelial cilium movement involved in determination of left/right asymmetry (3); cerebrospinal fluid circulation (1)
